microRNA set: azurophil granule (GO:0042582)
Species: Mus musculus
Database: miEAA, GO Annotations indirect mature

microRNAs (22):
mmu-let-7b-5p mmu-miR-129-5p mmu-miR-148a-3p mmu-miR-148b-3p mmu-miR-152-3p mmu-miR-1933-3p mmu-miR-1960 mmu-miR-3066-5p mmu-miR-3097-3p mmu-miR-324-3p mmu-miR-329-3p mmu-miR-362-3p mmu-miR-434-3p mmu-miR-453 mmu-miR-466d-5p mmu-miR-466i-5p mmu-miR-466k mmu-miR-466l-5p mmu-miR-717 mmu-miR-7a-5p mmu-miR-7b-5p mmu-miR-9-5p
